Gene set: positive regulation of multicellular organismal process (GO:0051240)
Species: Caenorhabditis elegans
Database: WormEnrichr library GO Biological Process 2018
Set type: genes annotated to a Gene Ontology biological process

Genes (96):
syx-3, inpp-1, unc-10, sma-6, sma-4, sma-5, unc-104, aex-1, ebax-1, kin-29, lin-35, unc-52, sem-2, daf-4, sek-1, unc-53, aex-4, pdi-3, tax-6, dbt-1, egl-21, wsp-1, sma-1, dpy-1, unc-112,
aex-5, pde-2, cnnm-1, unc-15, sam-4, dbl-1, pept-1, nlp-40, xpf-1, rnt-1, atx-2, unc-44, ser-5, oma-2, nsy-1, ric-7, ced-9, sma-2, tsp-14, raga-1, toca-2, swsn-1, dss-1, oma-1, gex-2,
epg-8, pab-1, csp-3, let-653, aex-2, tsp-12, tsp-21, lin-3, src-1, toca-1, cup-4, rund-1, che-2, dpy-11, puf-5, adt-2, sma-3, spc-1, wdr-23, aex-6, laf-1, myo-3, exp-1, vbh-1, sma-10,
daf-2, ced-3, dpy-18, umps-1, aex-3, wve-1, gex-3, mec-15, nhx-2, hse-5, kcnl-2, hst-2, unc-26, lrp-1, hst-6, eipr-1, sma-9, unc-40, unc-108, slx-1, deb-1
